Organism: Rattus norvegicus
Source: Alliance of Genome Resources disease annotations
Evidence codes: IEA electronic annotation

Associated genes (1):
- Prkca (protein kinase C, alpha): implicated via orthology, IEA based on PRKCA (Hsa)

Disease: chordoid glioma
A high grade glioma that is characterized by the presence of epithelioid cells which express GFAP, and mucinous stroma which contains lymphoplasmacytic infiltrates.
Identifier: DOID:3774
Synonyms: chordoid glioma of 3rd ventricle; chordoid glioma of third ventricle; third ventricle chordoid glioma
Parent terms: is a brain glioma; is a cerebral ventricle cancer
